MEIS3 (Meis homeobox 3)
Homo sapiens, ChEA3 tissue library, urinary

Content: genes co-expressed with the factor in samples of this tissue

Co-expressed genes (300):
NLGN2, MAGED4B, PRRT2, B4GALNT4, EBF4, PCBP4, CCDC136, BRSK1, DMPK, DNM1, GNB3, GPR173, CDK11A, AGER, AKAP8L, FGF17, LRRC4B, SSBP4, C20orf96, MIB2, GABBR1, HOXC6, SMARCD3, GPC2, C2CD4C,
PIANP, DLG4, SCNN1D, ARHGAP33, NFATC4, HOXC5, PLEKHG2, SAMD11, ROR2, CDH24, GDNF, FKBP10, PTOV1, H2BW2, PCED1A, CBX8, MFAP2, NAB2, CLASRP, HOXC8, LTBP4, SCX, PDLIM7, SLC26A10P, CORO6,
SOBP, ADAMTS10, FGD1, PRKRIP1, PLEKHA4, SEMA4C, MEF2B, HOXC9, ADGRL1, ADAMTS13, CES5AP1, CEP164, COL11A2, PLPPR3, PLA2G4B, SYNGAP1, USP42, SCARF2, TLE1, SHD, MMP23B, MATCAP1, TBKBP1, SIX5, GLI1,
ATAT1, CNTROB, HOXD9, BGLAP, ATXN7L2, CACNB1, PPP2R3B, FBN3, COL9A2, EGFL8, HOXC4, ADM5, IZUMO4, PRSS50, SPACA6, AC093838.4, LAG3, LPAR2, SRRT, SHISA8, PLCG1, GTF2IRD1, WDR86, MPP3, BOC,
NCKAP5L, KCNH2, IGDCC3, CDK11B, CCDC154, PCDHGC3, UBALD1, DPYSL4, ANO8, IL11RA, PABPN1, EVL, SHC2, FGFR1, CPNE7, THOC6, CNTFR, PNKP, ATG4B, FO538757.1, LCAT, FAM156B, IGF2BP2, CACNB3, DBN1,
WASH7P, MXD3, WASH2P, GIGYF1, HOXA5, OR51A7, ACAP3, MDK, HOXD10, GGA1, WASH3P, COL13A1, TRPM5, ECEL1, CHTF18, KCNN1, INAFM1, RAB34, DISP3, CDK10, RRP7BP, MAP2K7, RTN4R, KMT5C, RP11-213G2.5,
ST6GALNAC4P1, REC8, MXRA8, FAM171A2, PI4KAP2, RHPN1, HOXA4, TNFRSF25, DTX3, ANKRD13B, WHRN, OR6V1, CEACAM19, YJEFN3, COL2A1, BRAT1, NPIPP1, PTMS, UNK, TTC28, CENPT, AL513523.1, AL513523.2, CTC-281F24.5, RTL5,
TMEM240, ULK1, CEP131, C1orf159, DCAF15, P3H3, TMEM259, PBX4, EFNB3, RP13-608F4.5, GRAMD1A, COL26A1, NPAS4, DXO, NTN5, CYTH2, GNG8, MEX3A, HEXD, MRPS21P7, ZSCAN1, MIIP, P3H4, HOXA2, ZNF692,
GRIK5, IP6K2, SNRNP70, CROCC, ASXL1, PKDCC, CTD-2521M24.13, CPXM1, RNF122, PACS2, ZSCAN18, TSPOAP1, NOVA1, LL0XNC01-240C2.1, NR2F1, MUS81, SRF, ST8SIA2, YJU2B, CCNL2, RP11-631M6.2, LENG8, UNCX, RP4-669L17.8, HOXB5,
HIC1, ARFGAP1, MAMSTR, AKAP17A, RP11-231C14.4, JUND, ANKRD11, CNIH2, ACHE, SOX12, SLIT1, HOXD11, SMARCA4, ARID5A, CACNA1G, LRCH4, ZNF517, MPPED1, UNC119, AC005776.1, CH17-5A7.1, CD276, ISYNA1, TSPYL2, SPSB4,
TSC2, TCF25, RP11-1212A22.4, UPF3AP3, OR52R1, CCDC102A, RP5-867C24.1, AP4M1, RFX1, RELB, FAM193B, RP11-793H13.10, ZNF579, TEAD2, UBE2I, PLXNA3, MTA1, LUC7L3, PDCD7, ACIN1, AC138969.4, ERF, CBARP, NPIPA1, ADGRB1,
GPSM1, ELOBP4, KNDC1, CCT8L1P, NSUN5P2, RP13-395E19.2, PPP1R12C, TGIF2, RP11-261B23.1, GAL3ST4, CDK5RAP3, COL6A2, PRR36, CHRNA7, CYCSP28, ZSWIM4, SIN3B, MEIS2, RP1-34B20.19, LYPD1, IQCN, COL9A1, MAMDC4, LEMD2, KLHL17
